# vertebral hypersegmentation and orofacial anomalies

Organism: Drosophila melanogaster
Source: Alliance of Genome Resources disease annotations
Evidence codes: IEA electronic annotation

A syndrome characterized by supernumerary cervical, thoracic, and/or lumbar vertebrae, in association with supernumerary ribs that has material basis in heterozygous mutation in the GDF11 gene on chromosome 12q13.

Associated genes (1):
- myo (myoglianin): implicated via orthology, IEA based on GDF11 (Hsa) | implicated, CEC (PBac{UAS-myo.E500K}unspecified) PMID:34113007; CEA (PBac{UAS-myo.E500K}unspecified) PMID:34113007; CEC (PBac{UAS-myo.R489P}unspecified) PMID:34113007; 1 more

Shown not to apply (1):
- myo : not implicated, CEA (PBac{UAS-myo.F530X}unspecified) PMID:34113007; CEC (PBac{UAS-myo.F530X}unspecified) PMID:34113007

Identifier: DOID:0070418
Synonyms: GDF11-RELATED CONDITION; VHO
Parent terms: is a autosomal dominant disease; is a spinal disease; is a syndrome
